# prenylcysteine catabolic process

Organism: Homo sapiens
Source: Gene Ontology annotations
Aspect: biological process
Evidence codes: IDA direct assay; IEA electronic annotation

The chemical reactions and pathways resulting in the breakdown of prenylcysteine, 3-methyl-2-buten-1-yl-cysteine, a derivative of the amino acid cysteine formed by the covalent addition of a prenyl residue.

Genes annotated directly (2):
- PCYOX1L (prenylcysteine oxidase 1 like): involved in, IEA
- PCYOX1 (prenylcysteine oxidase 1): involved in, IDA PMID:11078725; IDA PMID:12186880; IEA

Identifier: GO:0030328
Synonyms: prenylcysteine breakdown; prenylcysteine catabolism; prenylcysteine degradation
Parent terms: is a modified amino acid catabolic process
